trans-synaptic signaling by endocannabinoid, modulating synaptic transmission
Homo sapiens, Gene Ontology annotations

Cell-cell signaling between presynapse and postsynapse, via the release and reception of endocannabinoid ligands, that modulates the synaptic transmission properties of the synapse.

Identifier: GO:0099553
Parent terms: is a trans-synaptic signaling by endocannabinoid; is a trans-synaptic signaling by lipid, modulating synaptic transmission
Aspect: biological process
Evidence codes: IEA electronic annotation

Genes annotated directly (2):
- CNR2 (cannabinoid receptor 2): involved in, IEA
- F2R (coagulation factor II thrombin receptor): involved in, IEA
